# hypogonadotropic hypogonadism 20 with or without anosmia

Organism: Rattus norvegicus
Source: Alliance of Genome Resources disease annotations
Evidence codes: IEA electronic annotation

A hypogonadotropic hypogonadism that has material basis in heterozygous mutation in the FGF17 gene on chromosome 8p21, sometimes in association with mutations in other genes.

Associated genes (1):
- Fgf17 (fibroblast growth factor 17): implicated via orthology, IEA based on FGF17 (Hsa)

Identifier: DOID:0090082
Synonyms: FGF17-related disorder; HH20
Parent terms: is a autosomal dominant disease; is a hypogonadotropic hypogonadism; is a Olfaction Disorders
